# PMC7446220-13075 2020 2287 MOESM1 ESM.docx-2-MET MET

Organism: Homo sapiens
Source: Enrichr library Rummagene kinases
Set type: gene sets mined from supplementary tables of open-access papers
Resource: https://rummagene.com/

Genes (15):
- MFSD6 (major facilitator superfamily domain containing 6)
- MSN (moesin)
- MT1X (metallothionein 1X)
- MT2A (metallothionein 2A)
- MTHFD1L (methylenetetrahydrofolate dehydrogenase (NADP+ dependent) 1 like)
- MTUS2 (microtubule associated scaffold protein 2)
- NDP (norrin cystine knot growth factor NDP)
- NTN4 (netrin 4)
- OSTF1 (osteoclast stimulating factor 1)
- PACSIN2 (protein kinase C and casein kinase substrate in neurons 2)
- PCSK6 (proprotein convertase subtilisin/kexin type 6)
- PDE8A (phosphodiesterase 8A)
- PDLIM5 (PDZ and LIM domain 5)
- PGM3 (phosphoglucomutase 3)
- PNP (purine nucleoside phosphorylase)

Study: PMC7446220
